GO term: plus-end-directed microtubule motor activity
Species: Schizosaccharomyces pombe
Database: Gene Ontology annotations
Description: A motor activity that generates movement along a microtubule toward the plus end, driven by ATP hydrolysis.
Identifier: GO:0008574
Synonyms: ATP-dependent microtubule motor activity, plus-end-directed; ATP-dependent plus-end-directed microtubule motor activity; microtubule motor activity, plus-end-directed; plus-end-directed ATP-dependent microtubule motor activity
Parent terms: is a microtubule motor activity
Aspect: molecular function
Evidence codes: EXP inferred from experiment; IBA biological aspect of ancestor; IDA direct assay; IEA electronic annotation; IMP mutant phenotype

Genes annotated directly (6):
- cut7 (kinesin-5 family plus-end directed microtubule motor, bimC subfamily Cut7): enables, IDA PMID:27834216; IBA
- klp3 (kinesin-like protein Klp3): enables, IBA
- klp5 (kinesin-8 family plus-end directed microtubule motor Klp5): enables, IDA PMID:19037096; IDA (part of regulation of mitotic spindle elongation) PMID:31427431; IDA (part of plus-end specific microtubule depolymerization) PMID:31427431; IBA
- klp6 (kinesin-8 family plus-end directed microtubule motor Klp6): enables, IDA PMID:19037096; IDA (part of regulation of mitotic spindle elongation) PMID:31427431; IDA (part of plus-end specific microtubule depolymerization) PMID:31427431; IBA; 1 more
- klp9 (kinesin-6 family microtubule motor protein Klp9): enables, IDA PMID:31089172
- tea2 (kinesin family plus-end directed microtubule motor Tea2): enables, EXP (has input tea1; part of protein transport along microtubule to cell tip) PMID:11018050; IMP (has input tip1; part of protein transport along microtubule to cell tip) PMID:12894167; IMP (happens during mitotic interphase; has input tip1; part of protein transport along microtubule to cell tip) PMID:15177031; IDA PMID:15665379; 1 more

Complexes and other annotated entities (1):
- Klp5-Klp6 kinesin complex: enables, IDA PMID:19037096
